Mfsd11 (major facilitator superfamily domain containing 11) (part 3 of 4)
Mus musculus, TFLink, small- and large-scale evidence

Targets, continued:
Kifc3, Teddm2, Esf1, Zfp185, Wnt9b, Sp6, Pomgnt1, Ppme1, Mbnl1, Arfgef2, Sfxn2, Tmem151a, Bmp6, Ldlrap1, Stam, Erbb4, Wnt5a, Slc12a4, Rad51ap1, Mib2, Hoxb6, Emc10, Trib2, Psmd4, Alcam,
Nme1, Sgsh, Aif1l, Atp9b, Ripor3, Cops3, Spef1, Snx25, Washc2, Foxb2, Fubp3, Rundc1, Gimap5, Mrm2, Slc35d3, Strbp, Irs2, Krt7, Mob4, Trib1, Dag1, Vsig10, Eaf2, Cdh13, Asxl3,
Ndfip1, Stab1, Paxx, Ptprk, Klhl7, Tmem130, Pkia, Gas2, Mettl15, Nfkb2, Shoc2, Hey2, Syt15, Gpr162, Hspb1, Dcp2, Slc60a2b, Hexd, Ccdc163, Zfp341, Eci3, Zfp24, Smim7, Ddx19b, Hibadh,
Ppp1r9b, Atxn2, Tfap4, Cmc1, Esco2, Fam120a, Col23a1, Paxip1, Gnl2, Elf3, Ndufb4, Csnk2b, Shq1, Kbtbd4, Nedd4, Ddah2, Ubxn2a, Fibp, Pygl, Vars2, Rpl5, Bmyc, Cisd1, Lats2, Sgce,
Dbp, Eva1c, Pomt2, Stat6, Etfa, Kcnn4, Dgkg, D630045J12Rik, Yap1, Napsa, Rex1bd, Akirin1, Lmf2, Tmed2, Chrna3, Slc4a11, Nap1l5, Hsd17b4, Kdelr3, Plch2, Rev1, Akip1, Katnbl1, Dyrk1b, Adck2,
Puf60, Gm5464, Hnrnpd, Prdm11, Hspg2, Mex3d, Rbpms2, Dtymk, B4galnt2, Sptlc1, Sirt2, Pttg1ip, Trappc14, Tmem129, Arhgap45, Esrra, Eln, Ankrd13b, Tpx2, Nip7, Ska3, Spred3, Rpl23, Cd2, Eral1,
Gm10941, Neurl2, Cox19, Appbp2, Rabepk, Uros, Lmo1, Drosha, Pdxdc1, Tomm22, Far1, Snx7, Gtf2h5, 4930522L14Rik, Eif3b, Srbd1, Pdha1, Mpnd, Il6st, Ccdc157, Myrip, Tradd, Ippk, Zfp503, Wipf2,
Psma4, Map3k3, Virma, Ints14, Ccdc15, Rad54l, Tm9sf3, Prlhr, Fam89b, Atp5mc3, Setdb2, Hk1, Slc35b1, Mrpl48, Syt6, Bdh1, Npc2, Atxn7l2, Slc7a2, Cers6, Pds5a, Arl4c, Sptssa, Clcn3, Mycbp2,
Hspb8, Ank3, Gpank1, Taz, Cd300a, Hnrnpa3, Adprh, Pik3r3, Rhou, Hipk3, Pllp, Pdia3, Psmb8, Acsl3, Dnase1l3, Trappc10, Tcf12, Mapk1ip1l, Kiaa0895, Bmpr1a, Hdac6, Ube2v2, Dmbx1, Zc3h12a, Septin4,
Fbxo45, Uba2, Sptb, Kcna3, Mycl, Vwa3b, Rap1gds1, Zfp68, Pabpc1l, Garre1, Ano1, Prim2, Sec24a, Rhbdd1, Rnf111, Slc34a2, Ccdc107, Rpl7a, Birc5, Zfp512b, Cavin3, Polb, Apol7a, Gphn, 2410002F23Rik,
Rgl1, Tox4, Mapk12, Prps1l3, Adss2, Dcun1d5, Racgap1, Exoc8, Ca7, Slc2a4, Smtnl2, Zmynd19, Gramd2b, Skic8, Esr1, Acd, Gnai1, Tmed9, Anapc13, Mylpf, Sap30l, Smndc1, Erich1, Nfe2l1, Bcl6b,
Ccl27a, Cfap54, Zfp882, Cbx2, Fam91a1, Mbd6, Igf2bp1, Rcor1, Lrtm2, Adad2, Tmem218, Epop, Pax3, Trim16, Rpl13, Rps3a1, Cdc26, Pon2, Hyou1, Cpeb1, Ifngr1, Smyd4, Lrrc59, Acsl6, Med28,
Mtfp1, Bag6, Immp2l, Ago3, Zbtb44, Mtnd5, Thy1, Rnaseh2c, Calml4, Bltp3a, Mrpl17, Zfp109, Cth, Shb, Baz2a, Cep290, Ap3b2, Fam227a, Dab2, Limk2, Naa40, Abl1, Cimip3, Abhd17a, Phf12,
Tcirg1, Brme1, Rida, Pfdn4, Pip4k2c, Asxl1, Tasor2, Hivep1, Extl3, Ccdc47, Onecut1, Mkx, Mtg1, Memo1, Ly6g6c, Scrn3, Gm10699, Dact1, Mblac1, Atp2b1, Fam53b, Mia3, Sdf4, Smad1, Xpa,
Hoxc11, Ssr4, Acp6, Cdca7, Dynlt1, Nap1l4, Rgs7, Ccdc148, Wdr5b, Rasef, Alg6, Lzts2, Etl4, Lcorl, Ccdc106, Sgsm2, Jmjd6, Hnrnph1, Anxa3, Eepd1, Poldip3, Nipal1, Podnl1, Baz2b, Cdkn2c,
Drgx, Srsf12, Hormad1, Ppm1a, Cox8c, Cldn10, Slc10a3, Pop7, D630011A20Rik, Foxd2, Lrfn3, Pdzd7, Bmal1, Gtf3c2, Pgam5, Auts2, Rack1, Ttll5, Fblim1, Zfp12, Nckap1, Sumo3, Ankrd53, Rab11fip5, Chmp4c,
Rpl12, Ephb2, Sike1, Scyl2, Ift70b, Tnfrsf9, Clcn6, Lingo1, Flywch2, Thap2, Phf19, Smarcd3, Psme3, Gusb, Selenop, Msl2, E130114P18Rik, Cct2, Chfr, Wsb2, Zfp60, Ltk, Nxph4, Irf9, Jag1,
Lig4, Kcnk13, Gse1, Sntb1, Bcap29, Rab23, Dsg2, Tgfa, Raver1, C2, Plce1, Hdhd3, Cilp2, Trappc4, Myl6, Gm5784, Cep250, Fam161b, Ptgr2, Insrr, Fign, Syt1, Txndc16, Gng5, Comp,
Cwh43, Tbcd, Dcakd, Pitrm1, Hes2, Alox5, Zfp719, Gm43517, Mgarp, Syngr3, Nfyb, Clu, Mael, Pdik1l, Gtf3a, Rwdd1, Hoxa4, H2ac4, Lztr1, Rps4x, Ap2a1, Lsm11, Cherp, Rnf207, Tgfb2,
Slc25a29, Il27ra, Dok2, Stxbp3, Lrrc24, Sdc2, Eddm13, 2310057M21Rik, Ppp2ca, Plcb2, Cept1, Cetn3, Mrpl27, Zfp281, Sox17, Trmt1, Ggn, Cemip2, Nf2, Myh10, Rfc3, Cask, Slc36a4, Plaa, Ndufa10,
Tln1, Surf4, Armcx4, Fam168b, Commd9, Agrn, Sall3, Cstf2t, Slc52a3, Nol8, Hddc2, Zfp459, Lmbr1l, Tmem65, Hes5, Ralb, Fnip2, Kcnb2, Myl9, Prkg1, Grik3, Plekha6, Slc25a5, Gm9776, Ciao3,
Gm5444, G6pc3, Slc25a39, Hsdl2, Cks1b, Map4k4, Basp1, Pelo, Bcl11b, Uqcrfs1, Emsy, Pop5, Ppih, Tpp2, Lemd1, 4930444P10Rik, Crlf3, Lrrc45, Elmo2, Tcea1, Stkld1, Ccdc146, Fam20c, Smc6, Ca8,
Slc29a3, Phlda2, Duxf3, Smurf1, Nudt6, Cntrl, Nup205, Hspa9, Suco, Ttc6, Hbegf, Rnpc3, Ska2, Nos1, Cnst, Klhl36, Enah, Mydgf, Nop56, Nphs2, Abitram, Kcnh3, Hgs, Ints4, Mpp2,
Wrap53, Rgs6, Irs1, Asap2, Trim71, Ints2, Peli2, Ywhag, Mknk2, Hcn3, Scaf4, Usp31, Sirpa, Apbb3, Dnpep, Mcur1, Parva, Mrc2, Aldh2, Bivm, Ppp1r37, Snapc5, Tuba1a, Vav1, Arhgef40,
Parp12, Saxo1, Ptpn4, Rims1, Capzb, Lrrc9, Slc35a5, Krt18, Mga, Apbb1ip, Ptprn, Ddx25, Dzip1, Clptm1, Gm973, Atad3a, Trpc3, Ssrp1, Arf1, Tet3, Extl2, Fgd6, Zfp629, Rfx6, Ago2,
Akap11, Tmem167b, Lrriq4, U2af1l4, Hspa4l, Carm1, Fnip1, Setd5, Gemin5, Ube2q1, Sema3f, Grtp1, Zfyve21, Smad3, Penk, Txndc11, Acvr2b, Cyb561d2, Ap3s1, Flna, Ina, Slc35d1, Mastl, Cdkl4, Sh3bp1,
Phf5a, Homer3, Rgl2, Tsfm, Icmt, Pvr, Unc13d, Scx, Pacrgl, Hpgd, Rasl2-9, Meig1, Fancc, Lag3, Cep41, Ptrh2, Rora, Pcbp4, Rbx1, Sepsecs, Kdelr2, Gmds, Wnk4, Gh, Cd48,
Pelp1, Mrpl32, Ubac2, Upp2, Syde1, Frs2, Rep15, Tra2a, Slc6a3, Fndc5, Pdlim3, H2-M5, Tle2, Dlk1, Nherf1, Cnbp, Lrrc3b, Diablo, Prkcd, D030025P21Rik, Eif4a1, Prorp, Neurog3, Tigar, Mef2a,
Pou6f1, Cul5, Stn1, Clta, Jun, Zbtb17, Meaf6, Cfap44, Rpain, Slc44a2, Chchd2, Sdc3, Scamp5, Coro1a, Pcdh10, Rell1, Radil, Krit1, Gpn3, Sowahc, Gm10800, Eloc, Ctbp2, Cpm, Anxa11,
Spata13, Pogk, Slc38a1, Ppp1r36, Haus4, Podxl2, Acot5, Hsp90b1, Mettl14, Zfp560, Nrg3, Zfp689, Zeb2, Gfra1, Atg16l1, Mrpl28, Gm9949, Mmp25, Rhbdd3, Fto, S1pr5, Ccdc127, Prkacb, Socs5, Sh2d4a,
Irak4, Ckm, Nxf1, Xntrpc, Tram1, Nova1, Rac1, Spata45, Lyzl4, Klhdc9, Chmp5, 2310033P09Rik, Fam43b, Clmp, Brinp3, Cnot8, Map3k10, Tmc7, Mboat1, Fgfbp1, Lrp2, Cggbp1, Uqcrc2, Ilf2, Obi1,
Cul4a, Sap30bp, Cgn, Anxa2, Dact3, Ago4, Elobl, Map2k7, Col4a1, Slc9a1, Col19a1, Sparc, Psmb9, Mfap1b, Cybc1, Pgap3, Serpinb6a, Helz, Fdxacb1, Wdr70, Pkp1, Cdc42ep1, Iqsec2, Trp53bp2, Zfp9,
Alx4, Noc4l, Med26, Tulp3, Ankrd54, Zfp318, Inpp5a, Alk, Sf3a1, Dnajc8, Arhgdig, Edem2, Mtpn, Oxct2a, Birc6, Ntrk3, Tert, Cox4i2, A930004D18Rik, Qdpr, Mrgbp, Stac, Sec14l5, Plaat1, Slc30a9,
Chac1, Zyx, Tshz3, Mthfd2, Ece1, Steap2, Tmem63a, Ccz1, Pcsk6, Polr1has, Lgalsl, Runx3, Vcan, Dicer1, Rundc3b, Chmp2a, Trnt1, Tbc1d31, Canx, Prrc2a, Rbmx2, Arhgef10, Hrk, Prss23, Tipin,
Apoe, Neurog1, Ntm, Dkk2, Farsa, Fam171a1, Rhox12, Mansc1, Frzb, Gm10295, Olfml2b, Ccdc137, P2rx6, Castor1, Thoc2l, Nr2f2, D5Ertd579e, Sgf29, Tnfaip8l2, Nedd4l, Smad2, Abi3, Kcnn1, Cdc25c, Tnfsf9,
Dcdc2b, Marchf10, Pitx1, Ppp1r18, Tmem266, Golim4, R3hcc1l, Upp1, Asah1, Cog2, Tmeff1, Cldn5, Sv2b, Amz2, Lmbrd1, Tyro3, Vash1, Sacm1l, Tma16, Eif5, Tmem70, Srd5a2, Ctla4, Foxl1, Or10ag54,
2700049A03Rik, Pnrc1, Tent5b, Abca5, Cwc25, Pgp, Alas1, Dnah14, Rps17, Cct8, Dusp11, Pml, Sec61g, Mapkapk3, Ndrg1, Rpusd4, Ica1l, B3gnt7, Cenpm, Scara3, Znrf3, Nudt8, Odad3, Efcab14, Dnajb5,
Bhlha9, Abhd3, Eno2, Rbm15, Got1, A830005F24Rik, Smg5, Tmem135, Ninj1, Dzip1l, Ggact, Sfmbt1, Telo2, Hebp1, Dync2h1, Kctd6, Upk1a, Ripply3, Tgfbrap1, Gata3, Usp22, Sspo, Slc4a3, Chrm1, Zfp82,
Psap, Mtnd1, Cgnl1, Zfp866, Dbndd2, Gmps, Plaat5, Cap2, Lat, Spns2, Ddrgk1, Plod2, Nae1, Actr10, Plrg1, Chst15, Timeless, Eef1a2, Rapgef4, Glcci1, Pip5k1b, Has3, Dpy19l3, Nsl1, Rgs20,
AA474408, Dlx4, Wdr59, Cc2d1b, Scn3b, Ramp2, Phb1, Hrh3, Zkscan2, Pank3, Cdca4, Chdh, Cs, Kif23, Spidr, Lypd1, Cenpw, Enkur, Gpr19, Ctdp1, Rnf17, Rnf38, Ppp1r13l, Slc12a9, Nr5a1,
Zfp184, Greb1, Wtip, Cldnd1, Mageb3, Sgms1, Chmp7, Wdr31, Doc2b, Aox1, Ppargc1b, Pdcd4, Pcgf3, Ctbp1, Mrpl38, Trbj2-7, Krcc1, Elavl1, Tmem215, Itsn2, Unkl, Bcl2, Cftr, Polr2g, Chuk,
Fbxo7, Myo7a, Scnn1g, Smarce1, Frrs1l, Tmem256, Aloxe3, Yes1, Polrmt, Tshz1, Trpv2, Usp2, Gpcpd1, Rps27, Efna3, Rab8b, Ticam1, Rerg, Rufy2, Kars1, Parp9, A930033H14Rik, Gmnn, Elovl6, Alkal1,
Naa11, Jag2, Senp7, Slc25a42, Cdc42se2, Chst14, Ice2, Hexim2, Larp1b, Ston1, Epha7, Tcaf2, Epb41l1, Xpo5, Eef1e1, Dot1l, Vax1, Tmem106b, Mov10, Trpm7, Slc38a2, Kctd12, Pik3r5, Ghr, Rock2,
Hapln4, Trim44, Rbfox3, Cndp2, Rab33b, Hoxd13, Tango2, Metap2, Sh2b1, Ankle2, Cdc73, Rsu1, Caprin2, Ctc1, Vps13a, Rab40b, Sh3pxd2a, Dmxl1, Smg1, Arhgef7, Pitpnm2, Npw, Ptpra, Dctn1, Ccdc82,
Strip2, Dlk2, Gnpda1, Slc2a6, Ing5, Sik2, Otud7a, Msh5, Stim2, Serpine1, H2-Q4, Cimip2b, Gna11, Pcdh7, Krt222, Bloc1s6, Sptbn4, Cmtr2, Ube2n, Zbtb14, Dsc3, Twnk, Mrps18b, Tmem63c, Oit3,
Ifi27l2a, Nans, Gm10778, Rab10, Cmpk2, Casr, Fxyd1, Galk1, Tmem86a, Rnf114, Asap1, Rassf4, Pygo1, Tmem178, Tk1, Desi1, Aacs, Nsd2, Ush1g, H2ac10, Ube2e1, Oas1g, Gng12, Zbtb12, 9030624G23Rik,
Shisal2b, Hsd17b14, Bok, Cox16, Mars1, Lipt2, Col26a1, Taf9, Rasl12, Trim12a, Zmym4, Pcf11, Trim21, Slc68a2, Fdps, Dpf3, Dnajc11, Nova2, Ppat, Syndig1, Senp8, Tarbp1, Btbd2, Hic1, Arhgap18,
Depdc7, Lpcat1, Gm5148, Rabggta, Eif2b5, Hint3, Ascl2, Izumo2, Fam53a, Adam12, Ppp3r1, Svil, Lrrcc1, Tlcd1, Armc2, Lamb1, Copa, Tfap2d, Patl2, Vsir, Rbbp8, Gm37988, F3, Kcnab2, Snx21,
Cep70, Prelid2, Clhc1, Ptpn12, Slc25a10, Irf2bp1, Fbxl13, Higd1a, Kansl2, Kcnq3, Pkdcc, Cacna2d4, Angptl2, B3gnt5, Ttc28, Klhl32, Tfeb, Suclg1, Naxd, Acadsb, Atn1, Mettl24, Cfap52, Aldh1l1, Mal,
Lrrn4, Usp3, Chrna4, Bloc1s4, Hmbox1, Dlc1, Rhobtb3, Fbxo4, Cnksr3, Ttc41, Cdc34, Polr3f, Foxp2, Socs2, Tmem242, Slco4a1, Padi4, Epha8, Cyb5d1, Mettl25, Aspscr1, Larp1, Tmem26, Rhoc, Ube2m,
H2az1, Jmjd1c, Kif12, Abcd2, Rasal3, Slc25a23, Calu, Ltbp2, Septin8, Orai3, Gm10643, Ndufa2, Pdlim2, Cox4i1, Arhgap35, Ddx31, Phf21a, Wls, B3galt6, Zfp146, Klc3, Tcf24, Commd3, Rfxank, Casp9,
Hs3st2, Tnfrsf17, Uqcrh, Leo1, Usp35, Axl, Psip1, Mical2, Sh3pxd2b, Errfi1, Synpo, Pitx3, Ebf3, Mad1l1, Erg, Gemin4, Kcna7, H2ax, Ctdspl2, Tpi1, Lrrc4c, Znrf1, Eif5b, Gosr1, Gjb2,
Elf2, Arhgap44, Nopchap1, Tbx3, Gpx4, Kremen2, Adam11, Rnf43, Ccdc34, Lemd3, Mreg, Gtf3c6, Tmem132a, Mrap2, Rpl7, Mrm1, Inka1, Myd88, Serinc3, Lrrc36, Blmh, Drap1, Dlg3, Gsto1, Ctsd,
Agpat2, Aph1b, Ints6l, Arid1a, Clcf1, Scrt1, Nkx2-4, Sim2, Gmcl1, Fkbp9, Fbxl7, Cop1, St8sia6, H2bc1, Cdkn1a, Son, Actn1, Rbp4, Krt87, Tigd3, Pard6b, Gp1bb, Zfp784, Rad51c, Fahd1,
Map6, Gpsm2, Mgat5, Slc5a8, Tssk3, Coil, Fam43a, Nup88, Srxn1, Adgrl1, Hsf1, Hmgn1, Snrnp70, Cnot10, Ankfy1, Dnaaf4, Parp4, Fech, Il20ra, Casp2, Prmt8, Susd1, Pcolce2, C1qtnf12, Zswim1,
Ripply2, Tcerg1l, Upk2, Pde4dip, Mtap, Vpreb1a, Vav3, Akt3, Ddr1, Usp38, Aasdh, Kdf1, Txndc9, Gm8237, Sec23b, Socs3, Cert1, Bbx, Mettl21a, BC049762, Cdk11b, Dppa2, Nckap5, Cerk, Rccd1,
Klf11, Lrrc41, Bpifb5, Psme3ip1, Eif1a, Pih1d1, Crtc1, Ggh, Bmper, Fryl, Ruvbl1, Dlx6, Coro1c, Jak2, 1700018B08Rik, Slc67a2, Psmg2, Nras, Cabyr, Popdc1, Atl1, Xpo6, Myl4, Bcar1, Folr1,
Apobec1, Plekhb1, Ano6, Pdrg1, Adamts8, Htr5b, Armc9, Tlx3, Gatad2a, Larp7, Dst, Nom1, Ppdpf, Hus1, Hipk1, Mast2, Ccdc149, Met, Helq, Osbpl7, Retreg1, Serinc2, Tle6, Topors, Mcrs1,
Plxdc1, Reep5, Rabac1, Gpr151, Fam110d, Tnfrsf19, Trim34a, Zc3h15, Rbm33, Orc2, Smn1, Slit2, Ttll13, A930002H24Rik, Izumo4, Sstr1, Plcl1, Helt, Mtf1, Hpca, Gsg1l, Stx16, Polr2i, Dcaf6, Clybl,
Cntln, Dhrs13, Ubc, Snx19, Grm6, Tyms, Rpl18, Snrpd1, Dll1, Mapkap1, Ccdc178, Cabp7, Tsn, Tacc2, Rps23rg1, Galr2, Esrrg, Zfp384, Lpcat3, Cltc, Arl6ip6, Ercc6l2, Mras, Tacc1, Gm2974,
Tmem120a, Mafb, Rras2, Hdac4, Uhrf2, Nktr, Cd82, Gm5447, Hmx1, Gpr152, Ginm1, Eps8l1, Hoxc10, H2ac7, Rnaseh2b, Fcgbp, Procr, Oxsm, Lta4h, Eomes, Shf, Nrxn3, Map4, Pigh, Gna12,
Ap5b1, Itpripl1, Brd10, Tmem67, Fam8a1, Pbrm1, Mok, Slc6a6, Asic2, Man2b2, Gm9958, Slitrk5, Itch, Nppc, Dusp26, Shank3, Mylk, Pnpla7, Lamb2, Cfl2, Isl1, Ndufc2, Ddhd2, Clptm1l, Ufsp1,
Ak2, E130116L18Rik, Hnrnpa0, Psmd6, Pnpt1, Cct6b, Sympk, Chst13, Psd4, Msh4, Xrcc5, Chd1l, Tmem121b, Traf4, Stmn1, Elf5, Npm3, Arpc3, Calcoco2, Garem2, Susd4, Prkch, Prss36, Pdk2, Mocos,
Zfp142, Sack1d, Ifngr2, Slc43a1, Atp6v1e1, Iars1, Tomm6, Ptdss2, Gpi1, Fbxo36, Chmp6, Dnajc24, Trmu, Ngef, Sidt1, Ccnd1, Gchfr, Fgf5, Cacng6, Map1lc3b, Derl3, Ttc7b, Entrep1, Eif2b2, Tbc1d10b,
Arid5a, Snap91, Dbt, Zgrf1, A730049H05Rik, Golm2, Ring1, Ccdc85c, Prok2, Acot12, Hmga2, Foxred1, Pprc1, Clip1, Crispld2, Itprid2, Taf5l, Kmt2a, Cldn23, Rasal2, Dpcd, Rho, Srrm2, Atxn7l3, Ankrd22,
Pex3, Fancd2os, Dynlrb2, Flrt2, Scrib, Lrig2, Msh6, Lrmda, Cdc37, Vps13d, Phox2a, Casp3, Nasp, Tlx2, Cpne2, Ssbp1, Gm20696, Trp53inp2, Bsg, Ubash3b, Spon1, Wnt6, Fchsd2, Endog, Wdr89,
Rps6, Pfkfb3, Hmces, Ranbp3, Git1, Cdh23, Cygb, Cavin1, Kansl3, Rad51ap2, Cck, Nek11, Lyrm1, Ryr2, Mllt1, Aldh1a3, Stpg2, Trim23, Gtf2f1, Odad1, Tpra1, Dclre1a, Hlx, Csf2ra, Hoxa3,
Acot2, Kcnk12, Gli1, Zfp747, Edem1, Rph3a, Nab2, Dnajb1, Uchl5, Serpini1, Xylb, Ano4, Gm10840, Igfbp5, Bbof1, Pafah1b1, Shank1, Pierce2, Atg9b, Hoxc9, Tmem80, Gabarap, Lrrc51, Slc38a10, Fnbp1l,
Zfand1, Igsf3, Trabd, Fgd2, Ankrd17, Fzd4, Hoxb2, Ca4, Ptprg, Gnai2, Ppid, Lhpp, Tcf25, Sorbs3, Smad7, Cenpk, Atxn1, Cebpb, Dpp10, Unc13b, Elovl2, Tnfaip3, Zscan26, Lrrc73, Gnaq,
C2cd2, Acad10, Qtgal, Prob1, Fut4, Dhtkd1, Zfp617, Acaca, Eif3l, Tubd1, Eif3h, Wnt3a, Frem3, Gfra2, Wdsub1, Slc23a2, Trpc4ap, Dll3, Gdpgp1, Ubac1, Fezf2, Myorg, Kcnk2, Lamtor3, Dock10,
Paox, Pbx3, Alox5ap, Ecrg4, Fkbp8, Ica1, Aspa, St6galnac2, Rnaset2b, Mmab, Zbtb24, Ddx54, Nsun3, Smim10l1, Slc16a3, Galnt10, En2, Tmbim4, Clec4g, Zfas1, Camk1d, Rps6kl1, Cacng4, Tssc4, Kdm1a,
Dnaja4, Trmt10c, Dsel, Supt20, Zbtb26, Ranbp1, Glrx3, Cdc20, Bms1, Vamp8, Tnfsf14, Mycbp, Ankrd9, Drc11, Commd2, Fstl3, Sqle, Slc16a10, Ebi3, Cyfip2, Naip5, Tcte2, Ercc2, Mink1, Prelid3b,
Agps, Mcm7, Rin3, Igfals, Tmem125, Ppp2r3a, Piezo2, Dpp6, Rbbp8nl, Zfp334, Usp44, Vwc2, Cfap61, Trmt10b, Polr3h, Brsk2, Gan, Tnnt1, Gpc2, Plscr1, Kazn, Foxp1, Cers4, Smim8, Plk4,
Marchf11, Irf6, Ubald1, Zdbf2, Pakap, Nfyc, Ccbe1, Decr1, Naglu, Arfgef3, Hpf1, Macroh2a1, Lrriq3, Rrn3, Ache, Slc71a2, Six4, Slc6a11, Ctdnep1, Synpo2, Zfp326, Ddx47, Phf7, Pigx, Rad18,
Pcca, Ptcd3, Gpkow, Zbtb21, Ddx3x, Pla2g4a, Gfra4, Uckl1, Efcab3, Cbln2, Zyg11b, Pdk4, Ggt1, Kdm2b, Slc16a11, Mbtd1, Dennd3, Dpy19l2, Fbxl9, Nkiras1, Top1, Gpc5, Cdh3, Smad4, Tmem268,
Fndc3a, Mmp28, Ipo7, Dkk1, Mrto4, Wnt7a, Ehd1, Lsm7, Fam187b, Wwp2, Rad50, Mfsd11, Ndufa12, Acsf2, Ankrd50, Ranbp2, Slc6a16, Rps7, Frg2f1, Exoc3l4, Nupr1, Hmg20b, Pdzd2, Btg3, Tgfb1,
Myl12a, Trappc8, Tmie, Rad23b, Sorcs2, Shfl, Srcin1, Dhx16, Prxl2a, Pir, Epha5, Thoc6, Polq, Tigd5, Syt10, Tpm2, Tut7, Rpa1, Zxdc, Laptm5, Tbc1d30, Zfp1008, 9530068E07Rik, Rcl1, Cyhr1,
Bcl2l11, Strn3, Chd2, Tmed4, Itga1, Rad9a, Crip2, Mettl1, Lancl3, Pkmyt1, Atp6ap2, Alkbh1, Plppr5, Emx1, Adgrb3, Terb2, Dusp6, Htra1, Uba6, Alg3, Osr2, Snapc3, Erlec1, Hap1, Tmem184b,
Pinx1, Kat2a, Ddx56, 2210418O10Rik, Mysm1, Uck1, Gm3252, Eda, Arhgef17, Cst3, D930048N14Rik, Cryba4, Derl1, Scgb1c1, Ahsa2, Nrxn1, Slc25a27, Atp5f1b, B3galnt2, Pcdh19, Zfp799, Ntrk2, Cstb, Pabpc6, Irx4,
Pgap2, Rbl1, Aarsd1, Cnot6, Zfc3h1, Cacnb2, Atp5pd, Zdhhc7, Kdm5a, Mapk1, Pdcd11, Caskin1, Hnrnpa2b1, Src, Haus2, Hcrtr1, Ipo4, Nvl, Unc50, Ado, Rprd2, Tmem209, Cog8, Ncaph, Tmem14a,
Tmtc1, Mgat4b, Nelfe, Thbs1, Cracd, Abhd13, Cstf1, Kctd2, Grp, Hand2, Ripor2, Shc1, Nmnat2, Ap4e1, Cfap45, Cby1, Lrig1, Hivep2, AI854703, Kndc1, Pex11a, Coro2b, Thg1l, Pepd, Dnajb9,
Zswim8, Apcdd1, Anln, Scaf11, Stpg4, Lrrc8c, Lgi2, Wfs1, Mzf1, Emc9, Il4ra, Trex1, Utp25, Tbc1d24, Bhlhe22, Poc1a, Opa1, Asb16, Dmtf1, Agbl5, Fbxl14, Arhgef11, Zfp566, Gm2237, Plk2,
Ddx4, Pcdhga4, Il17re, Ccdc141, Dazap2, Flcn, Inafm2, 4833439L19Rik, Abcb6, Ptk2b, Mlkl, Gm9996, Actr3, Disp2, Prdm16, Stat5b, Zdhhc15, Camkv, Nrxn2, Zfp62, Galnt12, Ing3, Stau1, Tm2d3, Smarcb1,
Gsc, Smad9, Fggy, Cacng3, Hk2, Gab1, Rpl14, Cd320, Sp9, Atf3, Stat5a, Crebzf, Tmcc2, Pcyt1a, Clmn, Etf1, Uxt, Ufl1, Pip5k1c, Ermp1, Crabp2, Gigyf2, Zfp593, Hmgb3, Pmp22,
Dbx1, Psma6, Echdc3, Rilp, Pskh1, Armc12, Hsd11b1, Notch1, Mgst3, Tmem132e, Mettl6, Zeb1, Zfp322a, Ccdc40, Rxylt1, Slc35e3, Zfp808, 1700102P08Rik, Naa25, Pbx4, Rundc3a, Cep85, Arfip1, Gpc1, Arhgap36,
Hip1, Gabpb2, Dgkd, Foxf2, Ly6e, Ccser1, Fli1, Peli1, Atp6v0a4, Mroh1, Ganab, Srebf1, Myo19, Safb, Atp2a3, Cad, Slc25a22, Eef1akmt2, Fbxl4, Adprs, Klf2, Oxld1, Pter, Fut10, Uvssa,
Tmcc1, Bambi, Sptbn1, Nrip1, Bmp8a, Runx2, Pgd, Mcts2, Dhodh, Mtor, Cwc27, Plekhd1, Scnn1a, Hat1, Slc3a2, Ankrd40, Zfp36l1, Chchd4, Atp5f1d, Adgrv1, Slc66a2, Dffb, Tlcd3b, Tox2, Commd1,
Sdhb, Dlgap3, Gm16253, Fen1, Tspoap1, Mppe1, Mthfd1l, Rcn1, Zfyve28, Chchd7, Rbm46, G430095P16Rik, Slc9a5, Gm26596, Pou3f2, Alg12, Mt3, Rnf217, Tes, Serpinf1, Atg12, Cklf, Erbb2, Hnrnpk, Ppp1r15b,
Foxj2, Nhs, Gm28434, Oaz2, Zfp703, Niban1, Taf1c, Hid1, Hivep3, Rspo2, A4galt, Tspan3, Arf3, Sp5, Saal1, Wasf1, Crybg2, Mthfd2l, Rpa3, Sertad2, Akap8, Marveld1, Brd7, Fam222a, Polr1d,
Zbtb7b, Capn2, Ltb, Hsf5, Dazap1, Nmral1, Zfp442, Rfesd, Inca1, Hook1, Dmac2l, Irf8, Slc25a12, Adcy3, Tspan15, Herpud2, Bola1, Ifnar1, Ell, Dram1, Rab5a, Srrm1, Gnl1, Spon2, Usp1,
Fam161a, Kbtbd13, Rnf170, Cuta, Mecom, Klf3, 3110070M22Rik, H2bc22, Rnf2, Pam16, Dnal4, Spryd3, Srebf2, Gata4, Zfp239, Dnm2, Tor1aip1, Ift122, Sufu, Srsf10, Septin3, Cand2, Cacul1, Dennd2a, Anapc5,
Cds1, Ccdc9, Tmem101, Hadhb, Itgb5, Ing2, Sfrp1, Vps36, Liph, Pnpla8, Gpr137, Hars2, Ano5, Nipsnap1, Sowahb, Tns2, Cdkn1c, Osgin1, Dgat1, Shisa4, Wdr48, Bcl10, Grip1, Rmnd1, Lhx6,
Tlk1, Baz1a, Efcab10, Pigl, Tax1bp1, Bad, Apoh, P2ry2, Fxyd3, Ilf3, Zfp663, Olig3, Gm20422, Mthfr, Fut9, Col20a1, Cc2d1a, Chd7, Shisa7, Nxph1, Sh3gl1, Lrrc20, Tmsb15a, Dpp8, Nek2,
Stard5, Bccip, Ropn1l, Ltv1, Fbrsl1, Ppp2r1b, Uqcc1, Zfp260, Agtrap, Pold2, Rpp14, Dpp4, Mccc2, Smg9, Rpl19, Kcnj10, Mpst, Phf24, Zfp804a, Abi2, Caprin1, Braf, Rdm1, Fkbp3, Zfp74,
Adgra1, Cdkl5, Napepld, Zfp276, Bri3, Rtraf, Med4, Homer1, Evx1, Mrpl49, Ccdc51, Fgfr2, Cenpo, Tm4sf19, Fst, Tmem198b, Trrap, Zfp961, Afap1l2, Bcas2, Timm44, Mtmr7, Dnajb14, Esyt2, Hmcn2,
Tpbg, Prkca, Gramd2a, Ctsc, Cdh6, P4hb, Cep192, T, Slc75a1, Slc52a2, Tomm7, Timm10, A730015C16Rik, Ska1, Rcc1, Yars2, Arsi, Mrps6, Csnk2a1, Ppp1r16a, Slirp, Slc39a10, Rybp, Lpgat1, Emg1,
Arhgap26, Atp8a2, Ehbp1, Myb, Pex12, Lemd2, Ddx52, Mb21d2, Snx32, Zfp319, Nkain2, Sec16a, Tbc1d9, E4f1, Dpysl5, Atf1, Dars1, Anks1, Ostf1, Ap4b1, Grcc10, Gpr75, Slc9a6, Pole, Slc18a3,
Ptprm, Def6, Pdzd8, Tapt1, Gcat, Parvb, Fbxo9, Habp4, Tbcel, Pacrg, Saraf, Rhobtb1, Sim1, Ifitm10, Glod4, Csmd3, Grid2ip, Haus8, Dstyk, Unc45a, Fsip2, Rgl3, Ca9, Prdm9, Pcdhga10,
Acox1, Col9a2, Micall2, Bahcc1, Nr2e1, Pdcl, Fgf13, Dennd6a, Tmem260, Ppan, Scrn2, Ttc39d, Pabpc4, Alyref, Cyp4f17, Ptgfrn, Cdk16, Steap1, Bud13, Dynlt2b, Akt1, Tbc1d10a, Kctd10, Prpf3, Trip12,
Hbp1, Ergic3, B3gat3, Srl, Timm22, LTO1, Ip6k1, Calr, Grik2, Cfi, Afap1, Xaf1, Hdac1, Usf2, Tbx2, Gpr157, Uqcrb, Mier2, Pum1, Shroom2, Dux, Entpd5, Cdkn1b, Enoph1, Kdm4d,
Mapk15, Nucb1, Aurka, Sgpp2, Adamts6, Setd1a, Papolg, Hyal3, Sdhaf4, Zng1, Phospho1, Rsad1, Tfip11, Galnt18, Etv6, Macroh2a2, Pnldc1, Fgf16, Foxe3, Adamts14, Smim19, Ncoa2, Tbx5, Elapor1, Tstd2,
Rabgef1, Ywhae, Siah2, Pcbp1, Sphk2, Psma1, Kctd5, Slc23a4, E030030I06Rik, Rasgrp3, Lnpk, Asprv1, Tmem53, Il12a, Ninl, Miip, Cadm2, Zbtb37, Hunk, Sergef, Pphln1, Ate1, Erc1, Slc7a3, Arhgef5,
4930404H24Rik, Ankrd27, Hmga1, Rprm, Htr5a, Itgb3bp, Gm10645, Ube2l3, Zer1, Smim1, Fkbp1a, Tef, Hp1bp3, Tmem243, Txndc12, Dennd4a, Cib4, Plbd2, Cspg5, Greb1l, Gm9903, Ccdc186, Cep126, Gmfb, Abcc4,
Grm8, Chac2, Cldn4, Pcdh18, Slc60a2c, Tspan4, Sec11a, Slc5a1, Kpna6, Aurkb, N4bp2l1, Col5a3, Tmem82, Ifitm7, Smc1b, Syn1, Osgin2, Grm3, Pla2g6, Jazf1, Mid1, Qtrt1, Kif2c, Pard6a, Simc1,
Zfp523, Arrb1, Mesd, Ndufs2, Mdh1b, Chst2, Osbpl10, Psmd13, Bicd1, Itga5, Olfml3, Slc22a21, Kcnj3, Ptchd4, Ppp2r1a, Cfap53, Msh2, Tyw2, Ppp1r3d, Dmd, Hinfp, Rpia, Adamts2, D2hgdh, Pola2,
Gm13275, Mrps31, Micall1, Pfn1, Dnmt3a, Plekhh1, Ssmem1, Fam117a, Serac1, Nr1h2, Tmc8, Tspyl2, Tlr3, Ensa, Gria3, Slc44a3, Skp2, D430041D05Rik, Ankrd44, Hook2, Zfp90, Tuba8, Spata1, Ccdc92, Tpmt,
Gemin7, Ccnt1, Ctsf, Prr14, Mamld1, Or9a2, Gm10715, Esx1, Atp6v1b2, Tnfrsf22, Zfp362, Gabrg1, Fgf9, Tmem126a, Pax7, Xiap, Taf11, Shisa8, Sycp3, Frat2, Fzd5, Nprl2, Parp3, Glrx2, Ctnnbl1,
Atg7, Ktn1, Ddx42, Nle1, Ppm1e, Zfp266, Rpl36a, Akap12, Tmod2, Dmrtc2, Cenpi, Phip, Atp6v0d1, Spg7, Slc68a1, Gm27029, Elk4, Eif4ebp1, Dph7, Ube2d3, Rai14, Cdc42ep3, Dixdc1, Ddx17, Isca2,
Sart3, Tmem87b, Tex30, Pld1, Lsg1, Csnk1g2, Adpgk, Adat1, Tmem38a, Lasp1, Map3k1, Kdsr, Stard13, Ubr4, Them4, Rps5, Prkag2, Gm10300, Gcc1, Slc6a20a, Dnali1, Tm6sf1, Brd2, Senp3, Foxb1,
H1f4, Scube3, Atrnl1, Hnrnpab, Arhgdia, Gm17535, Plin2, Eef1b2, Dpep2, Exoc7, Col8a2, Nanog, Rpl24, Secisbp2l, Rtn4rl2, Drc2, Arl6ip1, Lztfl1, Abl2, C1ql1, Tsnax, Ino80, Zfp7, Atp5me, Dis3l,
Nup210l, Bcl2l2, Gpc3, Tom1l1, Atp13a1, Degs1, Iqank1, Cdk2ap2, Herpud1, Arl5b, Sesn3, Lyrm4, Inpp4b, Arfip2, Gadd45a, Prss16, Sec13, Fam229b, Gm20390, Zc3h4, Med13, Tfb2m, Trmt44, Nkx2-5, Slc30a7
